Organism: Canis lupus familiaris
Source: Gene Ontology annotations
Aspect: molecular function
Evidence codes: IBA biological aspect of ancestor; IEA electronic annotation

Genes annotated directly (4):
- A0A8I3NT99: enables, IEA
- A0A8I3NVU3: enables, IEA
- SELE (selectin E): enables, IBA
- SELL (selectin L): enables, IBA

Genes annotated directly: enables, IBA; IEA (8):
LOC119881386, LOC484343, LOC476396, LOC100686511, CD22, LOC102152131, SIGLEC11, A0A8I3MMC4

GO term: sialic acid binding
Binding to a sialic acid, a N- or O- substituted derivative of neuraminic acid, a nine carbon monosaccharide. Sialic acids often occur in polysaccharides, glycoproteins, and glycolipids in animals and bacteria.
Identifier: GO:0033691
Parent terms: is a carboxylic acid binding; is a carbohydrate derivative binding
